Organism: Aspergillus nidulans FGSC A4
Source: Gene Ontology annotations
Aspect: cellular component
Evidence codes: IBA biological aspect of ancestor; IEA electronic annotation

Genes annotated directly (3):
- ANIA_01011 (kinetochore subunit FTA4 family protein): part of, IBA; IEA
- ANIA_01977 (Cnl2/NKP2 family protein): part of, IBA
- ANIA_04835 (uncharacterized protein): part of, IBA

GO term: Mis6-Sim4 complex
A protein complex that forms part of the inner kinetochore, which is involved in the loading of the centromeric histone h3 variant CENP-A onto centromeres and in centromere specific heterochromatin formation. The complex contains about 12 proteins, of which two are known as Mis6 and Sim4 in S. pombe and CENP-I and CENP-H in human.
Identifier: GO:0031511
Synonyms: Mis6-Mal2-Sim4 centromere complex; Sim4 complex
Parent terms: is a protein-containing complex; part of inner kinetochore
